Organism: Homo sapiens
Source: Enrichr library Orphanet Augmented 2021
Set type: genes associated with a disease
Resource: http://www.orphadata.org/

Genes (101):
TMEM158, UBE2M, SH2B2, ATG9A, MAP1S, PLPPR2, ABHD8, ZNF865, CDK16, VPS37C, FRS3, SGTA, PTPA, NCKIPSD, ZNF579, ZNF768, KCTD2, KIF3C, CUEDC1, AKT1S1, PPM1J, PDLIM7, AGPAT1, GDI1, AP2M1,
RNF208, HOMER3, PPFIA3, GAS2L1, PLD3, CCDC106, TNNT1, EVI5L, DAPK3, PLPP7, SHISA4, FAM89B, TBKBP1, SEPTIN5, UBTD1, CALM3, SCN1B, PTMS, C11orf68, FAM171A2, MAPRE3, BTBD2, MAP7D1, PLEKHM2, TMEM240,
FAM219A, MYPOP, STRN4, HCN2, MAP2K2, RAB3A, AP2A1, MMP17, FBXL19, CACNB1, DLGAP4, LIMK1, PANX2, ENTREP3, DIRAS1, CDC34, INAFM1, SCAF1, RTN2, ACTR1A, FHL3, DLG4, MYL6B, PIP5K1C, FKBP8,
TCEA2, ROGDI, SEMA6C, MAP3K10, TMCC2, GRIN2D, ZNF205, CBARP, CTIF, PTOV1, KLHDC3, HCFC1R1, ALDOA, GPR137, TTYH3, PRKACA, STX1A, MARK4, PTDSS2, BSG, GSK3A, RFNG, ZNF358, FXR2, UBALD1,
NELFB

Set: Autosomal dominant spastic paraplegia type 12 ORPHA:100993
